GO term: nuclear thyroid hormone receptor binding
Species: Homo sapiens
Database: Gene Ontology annotations
Description: Binding to a nuclear thyroid hormone receptor.
Identifier: GO:0046966
Parent terms: is a nuclear receptor binding
Aspect: molecular function
Evidence codes: IBA biological aspect of ancestor; IDA direct assay; IEA electronic annotation; IPI physical interaction; ISS sequence or structural similarity; NAS non-traceable author statement; TAS traceable author statement

Genes annotated directly (28):
- OASL (2'-5'-oligoadenylate synthetase like): enables, TAS PMID:7776974
- TRIP6 (thyroid hormone receptor interactor 6): enables, NAS PMID:9598321
- MED13 (mediator complex subunit 13): enables, IDA PMID:10198638
- NCOR1 (nuclear receptor corepressor 1): enables, IBA
- ZNHIT3 (zinc finger HIT-type containing 3): enables, TAS PMID:7776974
- JMJD1C (jumonji domain containing 1C): enables, TAS PMID:7776974
- MED24 (mediator complex subunit 24): enables, IDA PMID:10198638
- TAF7 (TATA-box binding protein associated factor 7): enables, IPI with UniProtKB:P04625 PMID:10409738
- NCOA3 (nuclear receptor coactivator 3): enables, NAS PMID:9346901
- HMGN3 (high mobility group nucleosomal binding domain 3): enables, NAS PMID:7776974
- TRIP12 (thyroid hormone receptor interactor 12): enables, IDA PMID:7776974
- GTF2B (general transcription factor IIB): enables, IPI with THRA PMID:8524305
- NSD1 (nuclear receptor binding SET domain protein 1): enables, ISS
- NR0B2 (nuclear receptor subfamily 0 group B member 2): enables, IEA
- PRMT2 (protein arginine methyltransferase 2): enables, IPI with THRB PMID:12039952
- MED16 (mediator complex subunit 16): enables, IDA PMID:10198638
- MED30 (mediator complex subunit 30): enables, IDA PMID:10198638
- GTF2H1 (general transcription factor IIH subunit 1): enables, IPI with THRB PMID:15625236
- MED12 (mediator complex subunit 12): enables, IDA PMID:10198638
- THRAP3 (thyroid hormone receptor associated protein 3): enables, IDA PMID:10198638
- ARID5A (AT-rich interaction domain 5A): enables, IDA PMID:15941852
- TAF11 (TATA-box binding protein associated factor 11): enables, IPI with UniProtKB:P04625 PMID:10744685
- TACC1 (transforming acidic coiled-coil containing protein 1): enables, IDA PMID:20078863; IBA
- MED17 (mediator complex subunit 17): enables, IDA PMID:10198638
- BRD8 (bromodomain containing 8): enables, IPI with THRB PMID:9368056
- NCOA6 (nuclear receptor coactivator 6): enables, IDA PMID:11443112
- MED4 (mediator complex subunit 4): enables, IDA PMID:10198638
- MED1 (mediator complex subunit 1): enables, IDA PMID:10198638; IPI with THRA PMID:9653119; IBA; IEA
